lymphoma
Homo sapiens, Harmonizome dataset GWASdb SNP-Disease Associations

A malignant (clonal) proliferation of B- lymphocytes or T- lymphocytes which involves the lymph nodes, bone marrow and/or extranodal sites. This category includes Non-Hodgkin lymphomas and Hodgkin lymphomas.. A cancer that affects lymphocytes that reside in the lymphatic system and in blood-forming organs.|A general term for various neoplastic diseases of the lymphoid tissue.|Any of a group of malignant tumors of lymphoid tissue that differ from HODGKIN DISEASE, being more heterogeneous with respect to malignant cell lineage, clinical course, prognosis, and therapy. The only common feature among these tumors is the absence of giant REED-STERNBERG CELLS, a characteristic of Hodgkin's disease. (Experimental Factor Ontology, EFO_0000574)

Link: http://jjwanglab.org/gwasdb/gwasdb2/gwasdb2/go_trait/DOID:0060058
Set type: disease
Association: gene-disease associations by manual GWAS curation
Measurement: genetic association by data aggregation from genome-wide association and other genetic association studies

Genes (802):
RPL22L1, LNPEP, IPO8, GPX2, GPATCH4, TNPO3, SMC1B, SMG7, SNAPC4, KCTD10, HLA-DQA1, MED4, GOLGB1, ENTPD3, TSBP1, ABO, GEN1, NDUFA13, PEX6, GNB1L, SLF2, FAM20A, RBM39, ABI3BP, MRPS17,
TGM5, KIAA1328, EEF1D, NMRAL1, NDUFV3, GPR161, INTS9, PLA2G4C, TMEM128, PYGM, ERCC3, RAB23, BBS2, CERS5, GATAD2A, SPRED2, TMEM156, CLRN2, HSD17B12, MBNL1, RABEP1, C1orf115, CARD8, ODF2L, BRCA1,
RAB5C, USP13, UROS, ARHGEF19, CTSH, DCTN5, TTC21A, JAKMIP3, PIGF, ENTPD1, SPRYD4, PACSIN2, CRHR1, TMEM129, ZNF207, GAK, ARHGEF15, SMG1, SEC16A, ATG10, CMAHP, KIF24, IGFLR1, VRK3, ABCC3,
TAMM41, RANGAP1, ACAP1, TAPBPL, RCHY1, QRSL1, GSTM3, USF1, TTC3, EEF1G, ZNF559, ZFYVE19, ALDH7A1, IQCB1, YIPF7, CPEB4, GTF2H1, NCAPD2, ACLY, SPRYD7, LIN52, UQCC5, SPTLC2, RAB31, PRPF6,
TAX1BP1, KHNYN, N4BP2, TYW1, VASP, FBXW8, PRH1-PRR4, NDUFAF2, LOC400794, EMC8, POC1B, RNF32, SLC25A16, POLR1A, TSEN2, SPG7, ABHD12, CNPY4, CEP89, PKHD1L1, MCTP1, SEC31A, KLHL23, P4HA3, PRKD1,
MCM3AP, STYXL1, C21orf91-OT1, RNASET2, MB21D2, GRIA4, PM20D2, HSPBAP1, WDR35, EEF1AKMT3, CENATAC, CENPQ, RPA2, ZNF117, PTPN1, DNAAF9, TTI2, ADTRP, SLC7A7, ZFP91, GABARAPL2, TESK2, ABHD10, EIF2AK1, ZNF148,
PRKAA2, SH2D3A, MAP3K1, NTNG1, CGGBP1, ALDH9A1, RSU1, FER1L4, RHOQ, TRERF1, ALDH1L2, TRA2A, SLC24A3, CDKL1, MSH3, LOC284837, SURF4, TYMS, C4orf33, MTX3, SOCS5, ZBTB25, KLB, MRPL14, SAR1A,
NDUFAB1, ATG2B, EXOSC7, GIPC2, TEP1, SNX29, UEVLD, UBASH3A, NELL1, TSPAN10, SLFN5, FBLN5, C1QTNF3-AMACR, LEPR, OSTF1, BAALC, NMNAT1, MRPL52, FCRLB, WDR41, FGD6, SMG6, SMARCB1, LOC100507616, FAS,
GNA12, CD69, ATXN2L, NUP210, LRRC23, LHFPL6, PIGN, ZNF333, KDELR3, AFAP1, HSF2BP, DOCK7, LOC284294, CEP72, DCPS, AHI1-DT, HMGXB3, UBA6, TMF1, RNF14, HLA-DQB2, TSGA10, ZNF607, UFSP2, LOC100133286,
NMT2, OSBPL3, EAF2, RYR2, BCL2L12, EPB41L2, TAP2, MAP3K5, CTSS, SORBS1, TBC1D10A, EPS8L2, TMC3, GNPTAB, UTRN, GSDMB, ITIH1, RAB2A, S100B, CPSF2, PTPRD, APTX, CNDP2, SGPP2, CHTOP,
ARMS2, SEC61A2, AHRR, PLPP3, BRWD1, CRCP, RASAL1, RAD51, CIT, RBM6, LOC645177, ANKS1B, BLK, CLIC5, PEAK1, TBCA, UBAP2L, ABR, CLIP2, AGA, PLEKHA4, ITGA2, XAB2, MICAL2, MEI1,
P2RX7, TCP11L1, ASB3, IL1RN, ALDH3A2, LY86-AS1, TAF1B, ANKIB1, FOXRED1, TTLL5, PPA1, SGCG, ZNF501, ZNF10, FNDC3B, EHD4, GFM1, GRIK1, YES1, BFSP1, SLC22A23, MANBA, FBXO11, PCNX1, RALB,
PAK6, CHST14, VIRMA, TMTC4, EGFLAM, SNF8, TRAF5, DAG1, CDA, C6orf52, FYB2, MUTYH, AOX2P, KDM4D, DDX18, DLGAP1, ZNF132, CCT5, ZNF471, NEGR1, RIN3, CTNND2, TCF12, LOC100507002, ATF2,
HTR1F, ZNF146, FIG4, NSD1, UNC5C, SPINT2, SCAI, USP48, ARSB, CAMTA2, POLR1E, FRK, IRAK2, NLRP2, CHID1, RACK1, MBOAT1, AK5, C12orf60, RBFOX1, C19orf12, ACP6, LINC00486, ABCA11P, PTGR1,
RPTOR, DNHD1, DNAAF10, SGMS1, VARS2, NME4, FANCA, CD5L, SMARCA5, VSTM2L, KCNK5, C8A, EFCAB11, UNC13C, MCOLN2, CCDC25, TREML2, FAM221A, TASOR, ACSL3, TUSC3, TCP11L2, SPATC1, ADARB1, SUN1,
GFRA1, ZNF668, NPC1L1, GNAL, HMOX2, AOX1, MAP3K3, RAB10, F13A1, TBC1D15, FLNB, CATSPERD, GALNT18, GLIS3, ACTN4, POLR1D, TMCC1, CACNA2D3, MEGF11, FCRL1, RNF181, APBB2, NGFR, TIMCC, CFAP54,
OR51B5, CALD1, NEBL, MYO1D, ACACA, PCDHGC4, GPC6, ZDHHC21, GPLD1, PLGRKT, GPR180, DRD2, RCC2, ABL1, MTERF4, ETFRF1, SLC39A11, CLMP, YAF2, RMP64, ZNF215, NDUFS8, CRYBG1, MAP3K7CL, MTSS1,
MYO10, TANGO2, TBCD, NOS2, TXNRD2, ASIC2, UBE2D3, USP3, HPF1, RNF43, PHYH, CEP350, ATF5, SLC35D4, SMPD3, TNFSF11, TUT7, SPINK8, ZNF3, PCNX2, ANKAR, WDFY2, NFKBIZ, UQCRB, GALNT14,
CMBL, SCAMP1, MRPL36, EXT1, TRIM34, TBC1D7, RNF212, PTPRO, RCBTB1, BIRC5, MEIOB, SLC35F3, GNL2, MYLK-AS1, PTGIS, PNPLA3, PSMA2, SHANK3, CNST, RMDN3, RUNX2, C1orf162, USP49, RSPRY1, L3HYPDH,
GUCY2C, INKA2, LIMK2, IL17RD, CFAP61, TRIM54, DNM1, ZNF304, RESF1, FBXO45, CPT1A, FHIP2B, EIF4G3, NEK9, LOC100630923, RBMS2, ART3, IVD, FAM81A, AKAP3, VAMP8, SH3TC1, MYH11, FRYL, LYRM7,
CDH23, ZG16B, ELAPOR1, PLEC, RGL1, WASL, IRS1, ASRGL1, AXIN1, DGKE, TARBP1, DGKD, CSF3R, PUS7L, MAEA, ANXA6, NDC80, NMT1, STX7, ME2, FLYWCH1, TMEM232, IL16, ADCY10, PLEKHG4B,
DEAF1, SRC, DOCK10, PVT1, PAXIP1, ARHGAP26, MGME1, ZSCAN31, SESTD1, LRRC47, MCMBP, LSM14A, GCKR, MAS1, CCDC174, PRRC2A, TMEM220, XPO7, GSR, IL10, BCAS4, HECW2, FLVCR1, SP140, RPN2,
MIB1, ABCC10, HIGD1C, PLEKHM3, DNAH17, CPLX4, GGNBP2, RAMP1, NLRC5, IFT57, CARINH, WNT16, CDC16, IQGAP1, NOM1, NCOA4, WNT3, GATB, DYRK1A, PYY, TESPA1, NUP188, LINC00254, RBM27, PRPSAP2,
ITGB1BP1, ROBO1, ZNF616, TTC17, HMBOX1, GFM2, HFE, PFN4, DOCK9, ADGRD2, WDR59, WNT5B, PPP1CB, FYB1, MADD, ITGB3BP, ZNF57, SEMA3F, DLEU2, PML, TOR3A, CACNA1I, FKBP15, SUFU, TRIM44,
TRPV3, PALD1, NDRG4, ATXN1, WWOX, CPNE5, GATA4, C1orf52, UTP18, OMA1, ZNF429, SPAST, ERC1, LRGUK, RNF10, LPCAT1, STIMATE-MUSTN1, CDC34, GYS2, HIVEP3, CRYAB, NUP50, YBX1, FURIN, NCOA1,
DMXL2, CDCA7, ASTN2, RDH10, KLF12, ARHGAP40, CRYBG2, ZNF75A, CUL5, TMCO4, NARS2, KREMEN1, IGFBPL1, ZNF221, INPP1, HLA-DMB, PSMG2, LYPD5, ATM, COG5, GCK, TMC2, IMMP2L, CSRNP2, TTC7A,
LOC100130987, KLHDC8B, LSS, AGR2, LOC100506498, ATP2B4, MOV10L1, ST8SIA6, ATG3, BBS12, ZNF767P, CADPS, LRRC69, ABCF2, UBE2E1, RIPK1, SLAIN1, SRPK2, AK3, FBXL17, IQGAP2, CEP63, CBLB, SLC17A7, ODF1,
SHLD1, TANC1, CDKAL1, KLF3, ADAMTS12, COL24A1, RORA, KIAA1217, ZBTB40, SNAP91, BTNL2, PBX2, HLA-DRA, HSPA1B, HCG23, FOXP1, LY6G6C, MARCHF1, SASH1, COL11A2, BAG6, IL13, VWA7, LY6G6E, CDC42BPB,
MICB, CCHCR1, NOTCH4, TLL1, CFAP58, USP10, APBA2, KAT2B, CAST, LOC100287329, LINC00189, HLA-DQA2, DCC, ABCC1, FARP1, CACNA1C, NFKBIL1, ABHD16A, OGFRL1, FRMD8, NCR3, PTPRG, RAD1, PCSK6, IQSEC3,
ITPR2, BAIAP2, MAN1B1, SHROOM3, LOC146513, FRY, CTU2, ZMYND15, TAB2, JMJD4, TTYH1, LPP, LOC100507195, NAALADL2, MME, PRDM10, ALKBH6, DOCK1, SCG3, BCAS3, GPANK1, CLIP3, POLR1HASP, SRGAP1, GNA14,
SCARB1, KSR2, PAQR5, GPA33, ADARB2, FGGY, AIFM2, ADAMTS9, SP100, RECQL, GTSF1, RNF168, AHI1, FAM13A, DPH6, MRPL23, ARHGEF10, PPA2, THSD4, DLG2, PRKN, GNAI1, NUDT3, PITPNM3, DOCK5,
DGKI, TMEM222, CEP128, DAB1, PKHD1, GABRB1, AADACL3, ARID1A, INSC, LOXHD1, MTHFR, MAGI2, SLIT3, MROH2A, RAI1, MTUS1, ADGRB3, OSBPL8, TMEM132D, ONECUT2, HLA-DPB1, LACTB2, CDH13, NETO1, SLC22A1,
RFX2, POP4
